GO term: scavenger receptor activity
Species: Mus musculus
Database: Gene Ontology annotations
Description: Combining with any modified low-density lipoprotein (LDL) or other polyanionic ligand and delivering the ligand into the cell via endocytosis. Ligands include acetylated and oxidized LDL, Gram-positive and Gram-negative bacteria, apoptotic cells, amyloid-beta fibrils, and advanced glycation end products (AGEs).
Identifier: GO:0005044
Parent terms: is a cargo receptor activity
Aspect: molecular function
Evidence codes: IBA biological aspect of ancestor; IDA direct assay; IEA electronic annotation; ISO sequence orthology; ISS sequence or structural similarity; TAS traceable author statement

Genes annotated directly (16):
- Ackr3 (atypical chemokine receptor 3): enables, ISS; IEA; ISO
- Cd163 (CD163 antigen): enables, IBA; ISO PMID:11345593
- Cd36 (CD36 molecule): enables, IBA; ISO; IEA
- Colec12 (collectin sub-family member 12): enables, IEA; ISO
- Cxcl16 (C-X-C motif chemokine ligand 16): enables, IDA PMID:11060282; IEA; IBA
- Dmbt1 (deleted in malignant brain tumors 1): enables, IBA; ISO
- Lgals3bp (lectin, galactoside-binding, soluble, 3 binding protein): enables, TAS PMID:9013622; ISS PMID:8119883
- Megf10 (multiple EGF-like-domains 10): enables, IBA; IEA; ISO PMID:27170117
- Megf6 (multiple EGF-like-domains 6): enables, IEA; IBA
- Msr1 (macrophage scavenger receptor 1): enables, IEA; IBA
- Scarb2 (scavenger receptor class B, member 2): enables, IDA (has input phosphatidyl-L-serine) PMID:29199275; IEA; IBA
- Scarf1 (scavenger receptor class F, member 1): enables, IEA; IBA; ISO
- Scarf2 (scavenger receptor class F, member 2): enables, IDA PMID:12154095; IEA; IBA
- Ssc5d (scavenger receptor cysteine rich family, 5 domains): enables, IDA PMID:21217009; IBA
- Stab1 (stabilin 1): enables, ISS; ISO
- Stab2 (stabilin 2): enables, IEA; ISO

Genes annotated directly: enables, IBA (5):
Cd6, Scara5, Scarb1, Scart1, Ssc4d

Genes annotated directly: enables, IEA (7):
- Ackr4 (atypical chemokine receptor 4)
- Endou (endonuclease, polyU-specific)
- Enpp1 (ectonucleotide pyrophosphatase/phosphodiesterase 1)
- Enpp2 (ectonucleotide pyrophosphatase/phosphodiesterase 2)
- Megf11 (multiple EGF-like-domains 11)
- Prg4 (proteoglycan 4 (megakaryocyte stimulating factor, articular superficial zone protein))
- Vtn (vitronectin)
